microRNA set: NONHSAG055099
Species: Homo sapiens
Database: miEAA, NPInter precursor

microRNAs (1):
hsa-mir-6807
